GO term: regulation of autophagy
Species: Candida albicans SC5314
Database: Gene Ontology annotations
Description: Any process that modulates the frequency, rate or extent of autophagy. Autophagy is the process in which cells digest parts of their own cytoplasm.
Identifier: GO:0010506
Parent terms: is a regulation of catabolic process
Regulates: regulates autophagy
Child terms with annotated genes: negative regulation of autophagy (4); positive regulation of autophagy (12); regulation of macroautophagy (5)
Aspect: biological process
Evidence codes: IBA biological aspect of ancestor; IEA electronic annotation; IMP mutant phenotype; IPI physical interaction

Genes annotated directly (10):
- PSP2: acts upstream of or within, IMP PMID:38132782
- DCP2 (decapping enzyme complex catalytic subunit): acts upstream of or within, IMP PMID:38132782
- CAALFM_C300790WA (serine/threonine protein kinase): acts upstream of or within, IEA
- RAD53 (serine/threonine/tyrosine protein kinase): acts upstream of or within, IMP PMID:38132782
- CAALFM_C503150WA (serine/threonine protein kinase): acts upstream of or within, IEA
- CAALFM_C702220CA (uncharacterized protein): acts upstream of or within, IEA
- KOG1 (ubiquitin-binding TORC1 subunit): involved in, IBA
- MEC1 (protein kinase): acts upstream of or within, IMP PMID:38132782
- ATG1 (serine/threonine protein kinase): acts upstream of or within, IEA | involved in, IBA
- PPH21 (phosphoprotein phosphatase 2A catalytic subunit): acts upstream of or within, IPI PMID:41011426; IMP PMID:40885126

Further genes annotated to more specific terms (16):
- ASC1 (40S ribosomal protein RACK1)
- CAALFM_CR03180WA (uncharacterized protein)
- CAALFM_CR08680CA (uncharacterized protein)
- CAALFM_CR10510WA (uncharacterized protein)
- GCN1 (Gcn1p)
- GCN2 (serine/threonine-protein kinase)
- GTR1 (Rag GTPase)
- IML1 (Iml1p)
- IPK1 (inositol pentakisphosphate 2-kinase)
- IRE1 (bifunctional endoribonuclease/protein kinase)
- KCS1 (inositol polyphosphate kinase)
- PTC6 (type 2C protein phosphatase)
- TMA19 (Tma19p)
- TOR1 (phosphatidylinositol kinase-related protein kinase)
- TSC2 (Tsc2p)
- VIP1
